Organism: Aspergillus nidulans FGSC A4
Source: Gene Ontology annotations
Aspect: cellular component
Evidence codes: IBA biological aspect of ancestor; IEA electronic annotation

Genes annotated directly (3):
- ANIA_00267 (putative calmodulin): part of, IBA
- ANIA_04706: part of, IBA
- ANIA_06732 (putative cytokinesis EF-hand protein Cdc4): part of, IBA; IEA

GO term: myosin II complex
A myosin complex containing two class II myosin heavy chains, two myosin essential light chains and two myosin regulatory light chains. Also known as classical myosin or conventional myosin, the myosin II class includes the major muscle myosin of vertebrate and invertebrate muscle, and is characterized by alpha-helical coiled coil tails that self assemble to form a variety of filament structures.
Identifier: GO:0016460
Parent terms: is a myosin complex
